ZNF260 (zinc finger protein 260)
Homo sapiens, ChEA3, ARCHS4 co-expression library

Content: the 300 genes whose expression follows the factor's most closely across public RNA-seq samples

Co-expressed genes (300):
SRP9, RCN2, HDAC2, FNBP1L, NREP, RO60, SOX11, WSB1, TMSB15A, CBX5, PCDHB2, CDH2, MLLT11, TUBA1A, ENAH, FZD3, GSTA4, KLHL7, ANXA11, PCDHGB4, CXADR, MYEF2, ZNF738, SSBP2, MAGED4B,
ZNF532, YWHAQ, MARCHF6, BTF3L4, MORF4L1, MINK1, STMN1, WNK3, NUCB1, EHBP1L1, PPP6R1, RAB1B, MRPL42, TIA1, PPP1R9B, PFN2, IFT81, TUBB2B, DNM2, CHMP4B, SDF4, TLN1, DPYSL5, OAZ1, ZNF708,
ZNF626, UPF1, TTC3, GNB2, STAT6, ATAT1, TLE5, FBRS, TMEM259, ZBTB7B, OGFR, ZNF254, MAGED1, EFHD2, GRK2, HACD3, SOX4, RAB5C, GNAI2, KLHL23, TCF12, MACROH2A2, PNPLA6, ZNF770, ZNF737,
WDR1, RPS6KA4, PTBP2, PHF6, CCDC90B, ARAP1, PRKACA, LRP10, SBNO2, ATXN7L3, ELF4, PLEKHM2, RAB35, SUMO2, TSPAN6, CRMP1, ARHGDIA, MGAT4B, ST8SIA2, GLI3, ZNF286A, INF2, GRINA, ABI2, FLII,
ZC2HC1A, MSMO1, TAGLN2, SZRD1, PPP1R12C, SANBR, ZNF566, ABHD17A, MVP, VMA21, TRIM25, NUDT10, EXOC5, UBE2V2, ISY1-RAB43, CSK, ESRRA, ZIC3, SUN2, TMEM169, ZNF43, KDM5B, CSNK1G2, KLF16, PCNX3,
RXRA, ARPC1B, CENPB, PHF21B, MOGS, MYH9, VEZT, ELMOD2, HELLS, SINHCAF, WDTC1, EML3, DVL1, MGAT1, SMARCE1, JPT1, REXO1, CYBA, NOVA1, ZYX, MAP2, ZNF865, ZNF850, FURIN, PKN1,
GRK6, CLUH, TMSB15B, LRRC49, CTDNEP1, SKA2, P4HB, CCNJ, MAPK1IP1L, DLX2, TUBB3, SART1, NELFB, ZNF138, VBP1, KLF13, PRKCSH, AKT1, PFN1, CD24, CIC, FBXW5, CAPNS1, ELOVL6, ZNF84,
ZNF606, CHD7, DLX1, TMEM68, ZNF195, INTS1, LAMP1, CAPN1, TFE3, VASP, PIEZO1, HNRNPA1, KIAA2013, TYK2, ZNF253, CLCN7, SNAPC3, ETNK1, ZNF891, CORO1B, TCIRG1, BMPR1A, IL17RD, MYO9B, APH1A,
DNAJC5, AASDHPPT, MSN, INPPL1, MOB4, HLA-A, UBE2E3, PGAP6, CA14, STK40, CTDSP1, HMGCR, PRKCD, PGAP1, ARF3, PIK3R3, DTWD1, DGKZ, SH3BP5L, DAAM1, PPP1R18, ACVR2A, PCDHA10, ACADVL, PCDHA9,
TGFB1, CAPZB, SLC38A10, SMARCAD1, MAPKAPK2, DPP7, LMF2, SIRPA, CEBPB, RANBP17, ZNF322, MAGED4, FIGN, CHPF2, FAM120A, NAE1, U2AF2, SNRNP70, HSBP1, TET1, MARK2, CYP51A1, SKIDA1, TCEAL7, MAP2K2,
ZNF711, MTRNR2L12, TRIM36, GRN, BRD3, RPAIN, SH3BP1, RAPGEF1, ZNF292, TMBIM1, EIF4E, CREB1, NHSL1, WDR81, HNRNPUL2-BSCL2, ZNF286B, LDHB, TULP4, GAK, IMPDH1, ANAPC2, LENG8, TGOLN2, BAG6, SF1,
RBBP4, MSANTD3-TMEFF1, NADK, PTK2B, PRPF19, RSPRY1, TERF1, TAP2, SBF1, ZMIZ2, TNIP1, MAFK, SUPT6H, TNFRSF1A, CEP170, FUBP1, TMED9, SLC16A3, HSDL1, LASP1, MAP3K11, ZNF677, CBR4, NOP9, MAP3K3
